Organism: Sus scrofa
Source: Gene Ontology annotations
Aspect: biological process
Evidence codes: IEA electronic annotation

Genes annotated directly: involved in, IEA (4):
ABL1 CCR2 PRELID1 TBX21

Further genes annotated to more specific terms (64):
- AMBRA1 (autophagy and beclin 1 regulator 1)
- ANXA1 (annexin A1)
- AP3B1 (adaptor related protein complex 3 subunit beta 1)
- ASCL2 (achaete-scute family bHLH transcription factor 2)
- BRD2 (bromodomain containing 2)
- CBFB (core-binding factor subunit beta)
- CD27 (CD27 molecule)
- CD69 (CD69 molecule)
- CLPTM1 (CLPTM1 regulator of GABA type A receptor forward trafficking)
- CTLA4 (cytotoxic T-lymphocyte associated protein 4)
- DUSP10 (dual specificity phosphatase 10)
- EP300 (E1A binding protein p300)
- FANCA (FA complementation group A)
- FOXJ1 (forkhead box J1)
- FOXN1 (forkhead box N1)
- FOXO3 (forkhead box O3)
- FOXP3 (forkhead box P3)
- GATA3 (GATA binding protein 3)
- GLI3 (GLI family zinc finger 3)
- IFNB1 (interferon beta 1)
- IHH (Indian hedgehog signaling molecule)
- IL18 (interleukin 18)
- IL2 (interleukin 2)
- IL23A (interleukin 23 subunit alpha)
- IL27 (interleukin 27)
- IL29 (interleukin 29 (interferon, lambda 1))
- IL4 (interleukin 4)
- IL4I1 (interleukin 4 induced 1)
- IRF1 (interferon regulatory factor 1)
- JAK3 (Janus kinase 3)
- KAT5 (lysine acetyltransferase 5)
- KLHL25 (kelch like family member 25)
- LAG3 (lymphocyte activating 3)
- LOXL3 (lysyl oxidase like 3)
- MALT1 (MALT1 paracaspase)
- MDK (midkine)
- NFKBIZ (NFKB inhibitor zeta)
- NKAP (NFKB activating protein)
- PCK1 (phosphoenolpyruvate carboxykinase 1)
- RAG1 (recombination activating 1)
- RARA (retinoic acid receptor alpha)
- RASGRP1 (RAS guanyl releasing protein 1)
- RC3H1 (ring finger and CCCH-type domains 1)
- RC3H2 (ring finger and CCCH-type domains 2)
- RHOA (ras homolog family member A)
- RHOH (ras homolog family member H)
- RUNX3 (RUNX family transcription factor 3)
- SART1 (spliceosome associated factor 1, recruiter of U4/U6.U5 tri-snRNP)
- SHH (sonic hedgehog signaling molecule)
- SMAD7 (SMAD family member 7)
- SOX12 (SRY-box transcription factor 12)
- SOX4 (SRY-box transcription factor 4)
- STAT5A (signal transducer and activator of transcription 5A)
- TGFB1 (transforming growth factor beta 1)
- TMEM131L (transmembrane 131 like)
- TNFSF9 (TNF superfamily member 9)
- TOX (thymocyte selection associated high mobility group box)
- VNN1 (vanin 1)
- XBP1 (X-box binding protein 1)
- ZBTB1 (zinc finger and BTB domain containing 1)
- ZBTB16 (zinc finger and BTB domain containing 16)
- ZBTB7B (zinc finger and BTB domain containing 7B)
- ZC3H8 (zinc finger CCCH-type containing 8)
- ZMIZ1 (zinc finger MIZ-type containing 1)

GO term: regulation of T cell differentiation
Any process that modulates the frequency, rate or extent of T cell differentiation.
Identifier: GO:0045580
Synonyms: regulation of T lymphocyte differentiation; regulation of T-cell differentiation; regulation of T-lymphocyte differentiation
Parent terms: is a regulation of lymphocyte differentiation; is a regulation of T cell activation
Regulates: regulates T cell differentiation
Child terms with annotated genes: regulation of T cell differentiation in thymus (10); regulation of memory T cell differentiation (3); negative regulation of T cell differentiation (26); positive regulation of T cell differentiation (42); regulation of cytotoxic T cell differentiation (2); regulation of gamma-delta T cell differentiation (1); regulation of regulatory T cell differentiation (14); regulation of alpha-beta T cell differentiation (31); regulation of pro-T cell differentiation (1)
